microRNA: hsa-miR-3529-3p
Species: Homo sapiens
Database: DIANA-TarBase v9

Targets supported by PAR-CLIP (245):
ABCB7, ABCF1, ABHD2, ACTB, ACTN4, AEN, AGFG1, AHR, ANKRD42, ANKRD46, ANXA7, ARHGEF5, ARHGEF7, ARL6IP1, ASH1L, ASNSD1, ATP1A1, ATP5F1A, ATP6V1D, ATXN7-1, BLOC1S6, BRD2, BSG, CCNK, CCT7,
CDCA2, CDR2L, CDYL, CELF1, CGGBP1, CIAPIN1, CIPC, CKAP5, CLTC, CNIH4, COPS5, CRKL, CRTC3, CRY2, CSNK2A2, CSTF3, CTAG2, CTCF, CTSD, CTXN1, CUL1, DCAF12, DCAF7, DCLRE1B, DDX17,
DIAPH1, DMAC2, DNAJB1, DNAJB14, DSG2, DUSP3, EDA, EHBP1, EIF4A2, ELFN2, ELK4, EMC7, ENTPD7, ENTR1, EP300, EPRS1, EXOG, FAM135A, FEN1, FGD6, FLNC, FLOT2, FN1, GDE1, GIGYF1,
GINS1, GNL3, GPI, GRPEL1, GRSF1, GSK3B, H2AZ2, HAPSTR1, HDLBP, HEATR1, HECTD1, HIPK2, HNRNPA0, HNRNPK, HSPA13, HUWE1, IL6, JAG1, KDELR2, KHSRP, KLHL11, LARS1, LATS2, LMAN2L, LRRC58,
LUC7L2, MAP4K3, MAPK6, MAPKAPK2, MAPRE1, MARCHF6, MARCKSL1, MCM2, MDH1, MED13, MED25, METTL22, MEX3C, MIS18BP1, MKI67, MRGBP, MRPL16, MRPL49, MSL1, MUL1, MYC, NAA30, NACC1, NDUFA1, NFIX,
NKAPD1, NKTR, NME6, NMU, NSUN5, NUDT21, NUDT3, NXF1, ODC1, PARP12, PER3, PHB2, PHF3, PKM, PKMYT1, PLP2, PNN, PPIA, PPM1G, PRKAR1A, PRR12, PRR14L, PSIP1, PSMA7, PSMD5,
PSMD7, PTBP3, PTCHD1, PTDSS1, PUM2, QKI, RAB5B, RABGAP1, RACGAP1, RAVER1, REEP5, RHOB, RIMOC1, RNF135, RPA1, RPL13A, RPL22, RPS15A, RPS6, SAT1, SDC4, SEC11A, SELENOK, SETD2, SETD5,
SFSWAP, SFT2D2, SH2B1, SLC16A1, SLC20A2, SLC25A6, SLC37A3, SLC38A2, SMARCD1, SMC4, SNRPB, SNTB2, SON, SOX4, SP1, SPATA13, SPTY2D1, SRCAP, SRPRB, STAG2, STX3, SUCLG1, SUDS3, SV2A, SYVN1,
TAF5L, TCEA1, THOP1, TLE3, TMA7, TMEM33, TNRC6A, TRIM25, TRIP13, TTC39A, TUBGCP2, TULP4, UBE2D2, UBE2E2, UBE2G1, UBE2J2, UBE3A, UBE3C, UBR7, UBTF, UFL1, UHMK1, UMPS, USP3, USP47,
UTP11, VGF, VHL, WAC, WARS2, WASF2, WDR82, WSB2, WWTR1, YARS2, YTHDF1, YY1, ZBED6, ZC3H7A, ZDHHC20, ZFHX3, ZFP37, ZNF264, ZNF623, ZNF654
